Tubular atrophy
Homo sapiens, Enrichr library DisGeNET

Set type: genes associated with a disease
Resource: https://www.disgenet.org

Genes (15):
- CEP83 (centrosomal protein 83)
- CLCN5 (Cl-/H+ antiporter 5)
- GLIS2 (GLIS family zinc finger 2)
- ITGA3 (integrin subunit alpha 3)
- MUC1 (mucin 1, cell surface associated)
- MYO1E (myosin IE)
- NPHP1 (nephrocystin 1)
- NPHP3 (nephrocystin 3)
- NPHP4 (nephrocystin 4)
- NPHS1 (NPHS1 adhesion molecule, nephrin)
- REN (renin)
- TMEM67 (transmembrane protein 67)
- UMOD (uromodulin)
- VPS33A (VPS33A core subunit of CORVET and HOPS complexes)
- XPNPEP3 (X-prolyl aminopeptidase 3)
